# Delayed closure of the anterior fontanelle

Organism: Homo sapiens
Source: Human Phenotype Ontology gene annotations

A delay in closure (ossification) of the anterior fontanelle, which generally undergoes closure around the 18th month of life.

Genes with this phenotype in their diseases (28):
- BANF1 (barrier to autointegration nuclear assembly factor 1): Nestor-Guillermo progeria syndrome (OMIM:614008, 2/2)
- POLR3A (RNA polymerase III subunit A): Wiedemann-Rautenstrauch syndrome (OMIM:264090)
- SMC3 (structural maintenance of chromosomes 3): Cornelia de Lange syndrome 3 (OMIM:610759, 1/16)
- ANTXR1 (ANTXR cell adhesion molecule 1): GAPO syndrome (OMIM:230740, 4/4)
- ADAMTS2 (ADAM metallopeptidase with thrombospondin type 1 motif 2): Ehlers-Danlos syndrome, dermatosparaxis type (OMIM:225410, 4/4)
- IGF2 (insulin like growth factor 2): Silver-Russell syndrome due to an imprinting defect of 11p15 (ORPHA:231140, very rare)
- ATP6V0A2 (ATPase H+ transporting V0 subunit a2): Autosomal recessive cutis laxa type 2, classic type (ORPHA:357074, obligate); Wrinkly skin syndrome (ORPHA:2834, very frequent); wrinkly skin syndrome (OMIM:278250, 1/1)
- NCAPG2 (non-SMC condensin II complex subunit G2): Khan-Khan-Katsanis syndrome (OMIM:618460, 1/2)
- RPS6KA3 (ribosomal protein S6 kinase A3): Coffin-Lowry syndrome (OMIM:303600)
- ZIC1 (Zic family zinc finger 1): structural brain anomalies with impaired intellectual development and craniosynostosis (OMIM:618736, 2/9)
- MED12 (mediator complex subunit 12): FG syndrome 1 (OMIM:305450)
- ASPA (aspartoacylase): Canavan disease (OMIM:271900)
- NLRP3 (NLR family pyrin domain containing 3): CINCA syndrome (ORPHA:1451, frequent)
- FLNA (filamin A): otopalatodigital syndrome type 1 (OMIM:311300); otopalatodigital syndrome type 2 (OMIM:304120)
- PEX19 (peroxisomal biogenesis factor 19): peroxisome biogenesis disorder 12A (Zellweger) (OMIM:614886)
- ZFX (zinc finger protein X-linked): intellectual developmental disorder, X-linked, syndromic 37 (OMIM:301118, 1/18)
- SEC23A (SEC23 homolog A, COPII component): craniolenticulosutural dysplasia (OMIM:607812, 4/4)
- PEX14 (peroxisomal biogenesis factor 14): peroxisome biogenesis disorder 13A (Zellweger) (OMIM:614887)
- MMP2 (matrix metallopeptidase 2): multicentric osteolysis, nodulosis, and arthropathy (OMIM:259600)
- HDAC4 (histone deacetylase 4): neurodevelopmental disorder with central hypotonia and dysmorphic facies (OMIM:619797, 2/3)
- FAM111A (FAM111 trypsin like peptidase A): autosomal dominant Kenny-Caffey syndrome (OMIM:127000, 1/5)
- TBCE (tubulin folding cofactor E): autosomal recessive Kenny-Caffey syndrome (OMIM:244460)
- ATP6V1A (ATPase H+ transporting V1 subunit A): Autosomal recessive cutis laxa type 2, classic type (ORPHA:357074, obligate)
- H19 (H19 imprinted maternally expressed transcript): Silver-Russell syndrome due to an imprinting defect of 11p15 (ORPHA:231140, very rare)
- GRB10 (growth factor receptor bound protein 10): Silver-Russell syndrome due to maternal uniparental disomy of chromosome 7 (ORPHA:96182, occasional)
- ATP6V1E1 (ATPase H+ transporting V1 subunit E1): Autosomal recessive cutis laxa type 2, classic type (ORPHA:357074, obligate)
- COL1A1 (collagen type I alpha 1 chain): Ehlers-Danlos syndrome, arthrochalasia type (OMIM:130060, 1/1)
- AMER1 (APC membrane recruitment protein 1): osteopathia striata with cranial sclerosis (OMIM:300373)

Genes in whose patients this phenotype was looked for and not seen (1):
- EMILIN1 (elastin microfibril interfacer 1): arterial tortuosity-bone fragility syndrome (OMIM:620908, 0/4)

Further genes annotated to more specific terms (9):
- RUNX2 (RUNX family transcription factor 2)
- CTSK (cathepsin K)
- ATP7A (ATPase copper transporting alpha)
- GH1 (growth hormone 1)
- DSE (dermatan sulfate epimerase)
- TOMM7 (translocase of outer mitochondrial membrane 7)
- CCN2 (cellular communication network factor 2)
- PEX2 (peroxisomal biogenesis factor 2)
- ANKRD11 (ankyrin repeat domain 11)

Identifier: HP:0001476
Synonyms: Delayed closure anterior fontanel; Delayed closure of anterior fontanelle; Delayed closure of the bregma sutures; Late closure of anterior fontanelle; Late closure of large anterior fontanel; Late closure of the bregma sutures
Parent terms: is a Abnormal anterior fontanelle morphology; is a Delayed cranial suture closure
Child terms with annotated genes: Persistent open anterior fontanelle (9)
